Organism: Homo sapiens
Source: DisGeNET, all sources
Class: Disease or Syndrome

Score 0.3 or more (7):
- NGF (nerve growth factor)
- NTRK1 (neurotrophic receptor tyrosine kinase 1)
- DNMT1 (DNA methyltransferase 1)
- SCN9A (sodium voltage-gated channel alpha subunit 9)
- SCN10A (sodium voltage-gated channel alpha subunit 10)
- SCN11A (sodium voltage-gated channel alpha subunit 11)
- RETREG1 (reticulophagy regulator 1)

Disease: Hereditary Sensory Autonomic Neuropathy, Type 5
UMLS: C0020075
